# GDP-fucose transmembrane transport

Organism: Drosophila melanogaster
Source: Gene Ontology annotations
Aspect: biological process
Evidence codes: IDA direct assay

The directed movement of GDP-fucose into, out of or within a cell, or between cells, by means of some agent such as a transporter or pore. GDP-fucose is a substance composed of fucose in glycosidic linkage with guanosine diphosphate.

Genes annotated directly (2):
- Efr (ER GDP-fucose transporter): involved in, IDA PMID:19948734
- nac (neuronally altered carbohydrate): involved in, IDA PMID:15530860; IDA PMID:16344471

Identifier: GO:0015783
Parent terms: is a purine nucleotide-sugar transmembrane transport
Child terms with annotated genes: GDP-fucose import into endoplasmic reticulum lumen (1); GDP-fucose import into Golgi lumen (1)
